Organism: Homo sapiens
Source: Enrichr library GeDiPNet 2023
Set type: genes associated with a disease
Resource: http://gedipnet.bicnirrh.res.in/

Genes (19):
- B9D1 (B9 domain containing 1)
- B9D2 (B9 domain containing 2)
- CC2D2A (coiled-coil and C2 domain containing 2A)
- CEP290 (centrosomal protein 290)
- CEP55 (centrosomal protein 55)
- CSPP1 (centrosome and spindle pole associated protein 1)
- DYNC2I1 (dynein 2 intermediate chain 1)
- MKS1 (MKS transition zone complex subunit 1)
- NPHP3 (nephrocystin 3)
- PRPS1 (phosphoribosyl pyrophosphate synthetase 1)
- PTRH2 (peptidyl-tRNA hydrolase 2)
- RPGRIP1 (RPGR interacting protein 1)
- RPGRIP1L (RPGRIP1 like)
- TCTN2 (tectonic family member 2)
- TMEM107 (transmembrane protein 107)
- TMEM216 (transmembrane protein 216)
- TMEM231 (transmembrane protein 231)
- TMEM67 (transmembrane protein 67)
- WDPCP (WD repeat containing planar cell polarity effector)

Gene set: Fibrosis Of Pancreas
